Organism: Xenopus tropicalis
Source: Alliance of Genome Resources disease annotations
Evidence codes: IEA electronic annotation

Associated genes (4):
- cdk4 (cyclin-dependent kinase 4): marker via orthology, IEA based on CDK4 (Hsa)
- atrx (ATRX chromatin remodeler): marker via orthology, IEA based on ATRX (Hsa)
- daxx (death-associated protein 6): implicated via orthology, IEA based on DAXX (Hsa)
- pcsk1 (proprotein convertase subtilisin/kexin type 1): marker via orthology, IEA based on Pcsk1 (Rno)

Further genes annotated to more specific terms (8):
- sstr4 (somatostatin receptor 4)
- cdk6 (cyclin-dependent kinase 6)
- mgmt (O-6-methylguanine-DNA methyltransferase)
- btc (betacellulin)
- slc2a2 (solute carrier family 2 member 2)
- men1 (menin 1)
- igf1r (insulin like growth factor 1 receptor)
- met (MET proto-oncogene, receptor tyrosine kinase)

Disease: islet cell tumor
A pancreatic cancer that is located in the pancreatic islet cells.
Identifier: DOID:1799
Synonyms: endocrine pancreas cancer; islet cell neoplasm; islet cell tumour; islet of Langerhans tumor; malignant pancreatic endocrine tumor; malignant pancreatic endocrine tumour
Parent terms: is a neuroendocrine tumor; is a pancreatic cancer; is a Pancreatic Neoplasms
Child terms with annotated genes: pancreatic endocrine carcinoma (8); non-functioning pancreatic endocrine tumor (2)
